Diverticular Bleeding
Homo sapiens, Harmonizome dataset DisGeNET Gene-Disease Associations

Link: https://www.disgenet.org/browser/0/1/0/C4505353
Set type: disease
Association: gene-disease associations curated from genetic association studies
Measurement: genetic association by data aggregation from genome-wide association and other genetic association studies

Genes (13):
- ETFA (electron transfer flavoprotein subunit alpha)
- GTPBP1 (GTP binding protein 1)
- SLC35F3 (solute carrier family 35 member F3)
- ARHGAP15 (Rho GTPase activating protein 15)
- COLQ (collagen like tail subunit of asymmetric acetylcholinesterase)
- ABO (ABO, alpha 1-3-N-acetylgalactosaminyltransferase and alpha 1-3-galactosyltransferase)
- ISL2 (ISL LIM homeobox 2)
- SEM1 (SEM1 26S proteasome subunit)
- BMPR1B (bone morphogenetic protein receptor type 1B)
- ELN (elastin)
- FADD (Fas associated via death domain)
- GPR158 (G protein-coupled receptor 158)
- NALF1 (NALCN channel auxiliary factor 1)
